Transcription factor: ELF1 (E74 like ETS transcription factor 1)
Species: Homo sapiens
Database: ChEA3 tissue library, muscle
Content: genes co-expressed with the factor in samples of this tissue

Co-expressed genes (300):
IFI16, PSEN1, ZNF654, ELL2, EXOC1, PLSCR1, VPS4B, EVC2, SACM1L, ATP11B, WASHC4, TMEM123, B2M, IQGAP1, RAB8B, ARID4B, PARP4, TBK1, IFIT5, ACAP2, GBP3, BBS12, BCL10, RAB22A, BLZF1,
ZNFX1, ROCK1, FBXO33, CD68, ZSWIM6, SCARB2, ARB2A, BBX, EPS8, TUT7, SPTY2D1, GCNT1, TMX1, RASA2, PRKD1, TRIM38, NECTIN3, IRAK4, AVPI1, GBP1, AKAP10, DNAJC3, PRKAA1, PHF11, ABI1,
STAT2, TOPORS, PPP4R1L, BNIP3L, HPS3, PDS5A, FAM111A, TRIM34, ARFIP1, MIER1, TMOD3, UTP25, MOB1A, EIF2AK2, ARFGAP3, SPART, UHRF2, TRIM21, DNAJB14, STX6, ZBTB24, ZBTB1, SP140L, EVC, RBPJ,
TCP11L1, MYO1E, TANK, SOAT1, SAMD9L, SHOC2, FNDC3A, BAG5, GOPC, PTGFR, TBC1D23, ZNF214, VGLL3, CCDC89, AQR, GNS, ZFP28, SLFN12, UBE2L6, ARHGEF28, AC018892.3, TDRD7, ARL13B, ZNF217, SP110,
KDM5A, SAT1, HNRNPF, RGS2, ARHGAP24, BIRC2, FRS2, MAN2A1, AL022397.1, OLFML3, ANKIB1, FBXO8, RP11-717K11.2, LGALS8, ZNF350, ADAM17, THEMIS2, BBS7, SWAP70, HLA-A, TRIM5, STK17B, PPP4R3B, PARP14, DHX58,
PIBF1, DPYD, TWIST1, RPSAP52, KDSR, CNOT8, BROX, ZNHIT6, RPS6KC1, PDGFC, SPIDR, DDX3X, ARID4A, FAS, HIF1A, SERINC3, HLA-E, NUDCD1, PI4K2B, PANK2, ARHGAP12, TENT2, APBB2, SAMD9, ADPGK,
TGFBR2, DEPDC7, SNAI2, STAM2, SHFL, TMEM171, TGIF1, BTN3A3, LCA5, TWF1, SNIP1, SPTLC1, ABHD5, CSNK1G3, CFAP97, SMIM14, R3HCC1L, FAM218A, LRRC17, PTGER4, DHX8, DCLRE1C, XRN2, CEP162, HDX,
TAOK3, NMI, DDX60, TBC1D12, AHI1, PTCHD4, ETAA1, TMEM50A, TRAK2, CHIC2, AHR, MIA3, MED1, STIM2, NSMAF, DBR1, AEBP2, AGFG1, UAP1, CASP4, ATP10D, RBM7, LHFPL2, SNAPC1, PARP9,
MAML2, ATG12, RP11-72M10.4, STARD13, FAF2, ASAP2, ZBTB21, ZNF699, CTTNBP2NL, PRPF40A, IPMK, SRPX2, SLC38A2, DTX3L, IFIH1, NBN, FHIP2A, MIS18BP1, AFF4, RP2, B3GALNT2P1, NT5E, SLC44A1, OXSR1, BOD1L1,
SLC71A1, NCOA7, PIP4K2A, TENT4B, TAF4B, RASA1, C1GALT1, GTF2H1, DHFR2, METTL14, ZNF679, GTF2B, TMTC1, CCDC50, TLR3, SLC41A2, ANKRD13C, DAB2, IRF9, DDX60L, RTP4, IFIT3, DNAJA1, DPPA3, PKN2,
AHCTF1, PARP12, IFI35, PXK, LPIN2, PRAMEF22, BAZ1A, SLFN5, KLF3, DCAF17, S100A6, TIPE3, TRAM1, UBXN7, DSE, BTG1, RELCH, CFH, APPBP2, RP11-63E5.1, IFI44L, COQ10B, ATF2, FCHO2, RIGI,
SRPK2, COG3, BBS10, CLEC2B, TNFSF13B, ANKRD28, ECD, YPEL5, GOLGB1, RP11-432M8.8, RP11-219H23.2, MEX3C, DYNC1LI2, RBBP6, ANTXR2, PRAMEF10, TMSB10, TVP23B, PDCL, TRIM51FP, RP11-432M8.9, CDC73, ZCCHC7, CREBRF, RECQL
